Gene set: ha2
Species: Homo sapiens
Database: Harmonizome dataset GeneRIF Biological Term Annotations
Description: A heterotetrameric AP-type membrane coat adaptor complex that consists of alpha, beta2, mu2 and sigma2 subunits, and links clathrin to the membrane surface of a vesicle; vesicles with AP-2-containing coats are normally found primarily near the plasma membrane, on endocytic vesicles. In at least humans, the AP-2 complex can be heterogeneric due to the existence of multiple subunit isoforms encoded by different alpha genes (alphaA and alphaC). (Gene Ontology, GO_0030122)
Set type: biological term
Association: gene-biological term associations from literature-supported statements describing functions of genes
Measurement: association by literature curation

Genes (2):
ARHGAP45, MYO1G
